Organism: Sus scrofa
Source: Gene Ontology annotations
Aspect: molecular function
Evidence codes: IEA electronic annotation

Genes annotated directly: enables, IEA (4):
- CLSPN (claspin)
- RAD51AP1 (RAD51 associated protein 1)
- SMC6 (structural maintenance of chromosomes 6)
- TOP6BL (TOP6B like initiator of meiotic double strand breaks)

Further genes annotated to more specific terms (25):
ABL1 BLM FANCM GEN1 H1-0 HAND2 HMGA1 HMGA2 HMGB1 HMGB2 LIN54 LOC100359361 MEN1 MSH2 MSH6 NEIL3 NR0B1 POT1 RAD51C RECQL4 RFFL TIPIN WRN XRCC2 XRCC3

GO term: DNA secondary structure binding
Binding to a DNA secondary structure element such as a four-way junction, a bubble, a loop, Y-form DNA, or a double-strand/single-strand junction.
Identifier: GO:0000217
Parent terms: is a DNA binding
Child terms with annotated genes: four-way junction DNA binding (14); Y-form DNA binding (4); bubble DNA binding (6); minor groove of adenine-thymine-rich DNA binding (6); DNA hairpin binding (1); D-loop DNA binding (5)
